Disease: channelopathy-associated congenital insensitivity to pain, autosomal recessive
Species: Homo sapiens
Database: GenCC gene-disease validity submissions
Identifier: MONDO:0009459

Genes (2):
- SCN9A (sodium voltage-gated channel alpha subunit 9): limited (semidominant, Ambry Genetics); strong (autosomal recessive, Labcorp Genetics (formerly Invitae)) PMID:17470132 PMID:19304393; strong (autosomal recessive, Laboratory for Molecular Medicine); supportive (autosomal dominant, Orphanet) PMID:20529343
- TRPV1 (transient receptor potential cation channel subfamily V member 1): limited (autosomal recessive, PanelApp Australia) PMID:36454632 PMID:36472910
